Organism: Rattus norvegicus
Source: Gene Ontology annotations
Aspect: molecular function
Evidence codes: IBA biological aspect of ancestor; IDA direct assay; IEA electronic annotation; ISO sequence orthology; ISS sequence or structural similarity

Genes annotated directly (3):
- Afm (afamin): enables, ISS; IBA; ISO
- Npc1l1 (NPC1 like intracellular cholesterol transporter 1): enables, ISO
- Ttpa (alpha tocopherol transfer protein): enables, IDA PMID:1569384; IBA; IEA; ISO

GO term: vitamin E binding
Binding to a vitamin E, tocopherol, which includes a series of eight structurally similar compounds. Alpha-tocopherol is the most active form in humans and is a powerful biological antioxidant.
Identifier: GO:0008431
Synonyms: tocopherol binding
Parent terms: is a vitamin binding; is a heterocyclic compound binding
